ArgR iModulon
Vibrio natriegens ATCC 14048, iModulonDB, dataset precise104

Regulator: ArgR
Function: Arginine biosynthesis; Arginine degradation
Category: Amino acid
Overlap with the known regulon: precision 67%, recall 62%
Method: independent component analysis of an RNA expression compendium
Expression variance explained: 0.90%

Member genes:
- argF (PN96_RS00585): ornithine carbamoyltransferase [Amino acid transport and metabolism]
- argA (PN96_RS02050): amino-acid N-acetyltransferase [Amino acid transport and metabolism]
- PN96_RS05010: amino acid ABC transporter substrate-binding protein [Amino acid transport and metabolism]
- PN96_RS05015: ABC transporter permease subunit [Inorganic ion transport and metabolism]
- PN96_RS05020: amino acid ABC transporter permease [Inorganic ion transport and metabolism]
- gltB (PN96_RS11245): glutamate synthase large subunit [Amino acid transport and metabolism]
- argC (PN96_RS15005): N-acetyl-gamma-glutamyl-phosphate reductase [Amino acid transport and metabolism]
- argB (PN96_RS15010): acetylglutamate kinase [Nucleotide transport and metabolism]
- PN96_RS15015: argininosuccinate synthase [Nucleotide transport and metabolism]
- argH (PN96_RS15020): argininosuccinate lyase [Amino acid transport and metabolism]
- PN96_RS16370: amidinotransferase [Function unknown]
- artM (PN96_RS21600): arginine ABC transporter permease ArtM [Inorganic ion transport and metabolism]
- artQ (PN96_RS21605): arginine ABC transporter permease ArtQ [Inorganic ion transport and metabolism]
- PN96_RS21610: lysine/arginine/ornithine ABC transporter substrate-binding protein [Amino acid transport and metabolism]
- artP (PN96_RS21615): arginine ABC transporter ATP-binding protein ArtP [Amino acid transport and metabolism]
